ZNF273 (zinc finger protein 273)
Homo sapiens, ChEA3 tissue library, urinary

Content: genes co-expressed with the factor in samples of this tissue

Co-expressed genes (300):
ZNF674, OPRD1, RP11-586D19.1, SVOP, FRRS1L, FAM221A, ZBTB8B, OR7D2, SAG, ZNF490, AP4S1, ZNF765, GPR82, ZNF774, ZNF793, SLC26A8, CHST6, TCF23, NPFFR1, ZNF556, ZNF169, C5AR2, SLC24A4, RP11-307A17.2, ZNF829,
PCDHA9, MTO1, TCEANC2, DNAAF1, EFCAB11, ZNF843, CFAP97D1, ZNF665, C2orf81, CA5B, ZBTB3, CTRC, CRX, LRRD1, CTD-2521M24.4, ZKSCAN3, CASP16P, PAAF1, XPNPEP3, NKAP, TMEM236, KIR3DX1, CTB-134H23.3, ATCAY, KRT42P,
MRPS17P1, RAD51D, BEND2, RP11-111M22.2, ZNF891, TERB1, RP11-286N22.8, ZNF70, RPS6KA5, KCNA7, NLRP12, BNIP3P28, PTGES3L, MYCBPAP, SCAI, SLC19A4P, CCDC27, OTUD6A, HNRNPA1P54, CFAP107, PIGL, SV2C, CEP43, RBM22P2, SLC27A5,
ZNF347, AL354828.1, MPLKIP, STRC, RP11-809N15.3, ADGRD2, ZNF382, PXMP4, SPN, HINFP, ZNF568, RP11-58E21.1, LRTOMT, MS4A10, C1orf167, FBXO48, TAF8, RP11-270M14.1, ZNF383, DRAXIN, ZNF726, CACNG8, CIBAR1P2, IZUMO2, MORN3,
CEACAM8, GOSR1, SLC25A45, C2orf92, KCNB1, ABHD1, PRLHR, FAAP24, RP11-570L14.1, TMEM266, CA6, NOS2P3, CDHR4, PRSS40A, TMEM239, ATP1B4, TLCD2, FAM227A, BCAS4, CIMIP5, ZNF483, TSLIG3C, MEFV, MAPKAPK5, P2RX5-TAX1BP3,
PDE12, PABIR3, CTCFL, ZNF470, TSSC2, FAM9C, RNF222, OR51E2, ZBTB25, WDR31, DAND5, ZNF26, ELOCP33, AC105339.1, ZNF99, DNAL1, LCTL, ZNF788P, RP1-34L19.1, HELB, RP11-266L9.1, ZNF716, ZNF549, DFFB, ZNF8,
CTC-539A10.7, KCTD19, METTL21A, SLC5A5, TTC16, MOGAT3, GFI1B, A1BG, HAMP, SSTR2, BLOC1S6, BCL2L14, NIBAN3, ZNF675, RNFT2, SLC35A3, PRR19, TBC1D27P, FAM186A, IARS2P1, CYP1A2, DMBT1L1, RP11-15G8.1, NANOGP1, ZC3H12D,
TLCD3B, ASB18, RP11-339B9.1, CTD-3006G17.2, SLC25A16, CNR2, SCIMP, NEK5, INPP5B, GFOD2, DDX25, FAM74A4, CCDC38, ZNF268, PRR23C, LPO, TPTE2P2, DNAJC24, HOATZ, CCR4, LRRC57, USP8, CSF2RA, ZNF345, RP11-77H9.1,
CTD-2026D20.3, ECT2L, CD300LG, MTND2P12, ZNF431, L2HGDH, DHODH, IHO1, RP11-10O17.1, SPP2, ORC4, RILPL2, DNAJC5B, CIROZ, RP11-226E21.4, CCL16, RP11-390M11.1, AC156455.2, HMGB1P8, CEP76, AC111200.2, ZNF583, GK5, ATP1A4, ZNF506,
RP11-169L17.3, POU5F1B, RP11-386I23.1, RP4-701O16.5, SLC52A1, BRDT, KIF6, CTD-2206N4.4, MPV17L, TRPC5, ZBTB8A, XAGE5, FERRY3, CHRNB4, ORC6, CHST12, ZNF714, PCDHGA8, FCRL2, DNAAF6, AC008132.13, RP11-44F14.1, USHBP1, GRM6, FCAR,
ZNF557, CYP2B7P, AC016712.1, FBXL18, RNF115, NIM1K, RPL29P25, UBXN2A, LYRM7, CSTL1, FBXO27, RP11-2I17.1, WFDC8, DCDC1, CA5A, ATP6V0A2, LINC02210, ARL11, ZNF90P3, GTF2IP11, FUT2, CLVS1, CTD-3105H18.14, ZNF492, AK9,
ZNF835, ZNF283, SLC60A2, AC025335.1, AACS, LY9, ZNF554, MPIG6B, IL12RB1, HAUS3, RP11-74M13.4, ZIM3, SMIM31, MYH7B, SIGLEC10, RP11-331G2.6, GPALPP1, POLN, DNAH2, CNBD2, GPR12, RASGRP3, MDS2, RAD9B, SLC4A8
